[3-methyl-2-oxobutanoate dehydrogenase (acetyl-transferring)] kinase activity
Sus scrofa, Gene Ontology annotations

Catalysis of the reaction: ATP + L-seryl-[3-methyl-2-oxobutanoate dehydrogenase] = ADP + H+ + O-phospho-L-seryl-[3-methyl-2-oxobutanoate dehydrogenase].

Identifier: GO:0047323
Synonyms: [3-methyl-2-oxobutanoate dehydrogenase (lipoamide)] kinase activity
Parent terms: is a protein serine/threonine kinase activity
Aspect: molecular function
Evidence codes: IEA electronic annotation

Genes annotated directly (1):
- BCKDK (branched chain keto acid dehydrogenase kinase): enables, IEA
